Relations of Homo sapiens SLCO1A2 in MSigDB transcription factor motif sets, through Pathway Commons

SLCO1A2 has its expression controlled by FOXA1; FOXJ2; FOXO4.